Organism: Escherichia coli K-12
Source: Gene Ontology annotations
Aspect: molecular function
Evidence codes: IDA direct assay

Genes annotated directly (1):
- kduD (2-keto-3-deoxy-D-gluconate dehydrogenase): enables, IDA PMID:24509771

Further genes annotated to more specific terms (1):
- hdhA (7-alpha-hydroxysteroid dehydrogenase)

GO term: steroid dehydrogenase activity, acting on the CH-OH group of donors, NAD or NADP as acceptor
Catalysis of an oxidation-reduction (redox) reaction in which a CH-OH group acts as a hydrogen or electron donor and reduces NAD+ or NADP, and in which one substrate is a sterol derivative.
Identifier: GO:0033764
Parent terms: is a steroid dehydrogenase activity; is a oxidoreductase activity, acting on the CH-OH group of donors, NAD or NADP as acceptor
Child terms with annotated genes: cholate 7-alpha-dehydrogenase (NAD+) activity (1); chenodeoxycholate 7-alpha-dehydrogenase (NAD+) activity (1)
